chemical compound accumulation: increased (calcium(2+))
Saccharomyces cerevisiae S288C, Saccharomyces Genome Database phenotype annotations

Parent terms: is a chemical compound accumulation: increased

Genes whose perturbation gives this phenotype (9):
- BST1 (Bst1p): null, classical genetics, alpha-factor, increased high-affinity Ca2+ influx PMID:12878605
- CNA1 (calcineurin catalytic subunit A): null, classical genetics, 4-5-fold increase in Ca2+ after 90 min. PMID:9190206; null, classical genetics, alpha-factor (6 nM), pheromone-dependent increase in Ca2+ influx; 3-fold increase in Ca2+ after 90 min. PMID:9190206
- CNB1 (calcineurin regulatory subunit B): null, classical genetics PMID:20444096
- KRE6 (beta-glucan synthesis-associated protein KRE6): null, classical genetics, alpha-factor, increased high-affinity Ca2+ influx PMID:12878605
- PGM2 (phosphoglucomutase PGM2): null, classical genetics, YPGal (2%), elevated total cellular Ca2+; 9-fold PMID:10681519; null, classical genetics, YPGal (2%) PMID:15252028
- PMR1 (Ca(2+)/Mn(2+)-transporting P-type ATPase PMR1): null, classical genetics PMID:10681519; null, classical genetics, dodecanol (250μM), Ca2+ levels remain elevated in the presence of dodecanol after 48 hrs, while they are reduced to con PMID:31942998
- SEN1 (DNA/RNA helicase SEN1): unspecified, classical genetics, increase in cytosolic free calcium ion concentration PMID:27718307
- TRK2 (Trk2p): null, classical genetics PMID:33640956
- TRX2 (thioredoxin TRX2): null, classical genetics PMID:27708136
